GO term: arabinan metabolic process
Species: Aspergillus nidulans FGSC A4
Database: Gene Ontology annotations
Description: The chemical reactions and pathways involving arabinan, a polysaccharide composed of arabinose residues.
Identifier: GO:0031221
Synonyms: arabinan metabolism
Parent terms: is a polysaccharide metabolic process
Child terms with annotated genes: arabinan catabolic process (9)
Aspect: biological process
Evidence codes: IEA electronic annotation

Genes annotated directly (1):
- abfB: involved in, IEA

Further genes annotated to more specific terms (8):
abfA, abfC, abnA, abnB, abnC, abnD, bxlB, xlnD
